Set: negative regulation of muscle organ development (GO:0048635)
Species: Drosophila melanogaster
Database: FlyEnrichr library GO Biological Process GeneRIF Predicted zscore
Set type: genes predicted for the term from their co-expression with genes already linked to it

Genes (91):
Gug, Atg17, Ptp69D, dlp, jing, how, ci, Psi, l(2)gl, Ptp10D, Tnks, scrib, Ptp4E, par-1, crb, fs(1)h, enok, Mrtf, ttk, psq, sdk, bowl, Delta, AGO1, klar,
rno, numb, mav, tkv, trn, ed, gukh, skd, PlexB, wnd, PDZ-GEF, T48, ck, Inx3, N, Dad, wts, robo2, ft, nkd, jvl, rols, hid, Rok, grh,
PlexA, Gli, chif, salm, CtBP, Nup153, Polr2A, DCP2, fj, fz2, Kdm5, ogre, ihog, sinu, noc, pzg, Ask1, hop, Nrg, Spt6, ds, Inx2, ec, Cad99C, fz,
EcR, 18w, shg, en, Nrx-IV, Tollo, mirr, fwd, Mi-2, uif, Dys, Fas3, Ubr3, zld, S, Pcf11
